Gene set: GOBP_MACROPHAGE_MIGRATION
Species: Mus musculus
Database: MSigDB 2026.2.Mm, GO biological process
Description: macrophage migration
Exact source: GO:1905517

Members (69):
AI182371, Akirin1, C3ar1, C5ar1, Ccdc92, Ccl2, Ccl21a, Ccl3, Ccl5, Ccr2, Ccr7, Cd200, Cd200r1, Cd81, Cd9, Cklf, Cmklr1, Coro1c, Csf1, Csf1r, Cx3cl1, Cx3cr1, Cxcl17, Cyp19a1, Cyp4f13,
Edn2, Ednrb, Emilin1, Enpp1, Gpr35, Hc, Il34, Lgals3, Mapk1, Mapk3, Mcoln2, Mdk, Mif, Mmp14, Mmp2, Mmp28, Mmp9, Mst1, Mstn, Mtus1, Myo9b, Ninj1, Nup85, P2rx4, P2ry12,
Prcd, Ptger2, Ptk2, Ptk2b, Ptprj, Rarres2, Ror2, Rpl13a, Rtn4, Slamf1, Slamf8, Stap1, Tafa4, Thbs1, Tnfsf18, Trem1, Trem2, Trim55, Trpv4
